GO term: hexose metabolic process
Species: Canis lupus familiaris
Database: Gene Ontology annotations
Description: The chemical reactions and pathways involving a hexose, any monosaccharide with a chain of six carbon atoms in the molecule.
Identifier: GO:0019318
Synonyms: hexose metabolism
Parent terms: is a monosaccharide metabolic process
Child terms with annotated genes: fructose metabolic process (5); fucose metabolic process (4); glucose metabolic process (57); galactose metabolic process (6); mannose metabolic process (9); hexose biosynthetic process (21); hexose catabolic process (18)
Aspect: biological process
Evidence codes: IEA electronic annotation

Genes annotated directly: involved in, IEA (7):
- FBP2 (fructose-bisphosphatase 2)
- GALM (galactose mutarotase)
- GCK (glucokinase)
- HK1 (hexokinase 1)
- HK2 (hexokinase 2)
- HK3 (hexokinase 3)
- HKDC1 (hexokinase domain containing 1)

Further genes annotated to more specific terms (71):
TPI1, GAPDH, TFAP2B, PGK2, A0A8I3N1E5, FBN1, PFKL, MAN2B1, GLB1L, LOC106558049, TKFC, CBR2, LOC106560188, LOC100683724, GALT, LOC119877479, CHST1, A0A8I3P6L0, PFKM, FBP1, KCNJ11, LOC106558132, A0A8I3N174, FUCA1, MAN2A1,
PCK2, OAS1, FUCA2, A0A8I3MNX6, GDPGP1, A0A8I3PH64, GALK1, H6PD, G6PC1, FBN2, PCK1, GAPDHS, DCXR, MAN2A2, PMM2, A0A8I3NBV4, LOC477441, SLC25A11, GALE, GPI, KHK, MPI, KCNQ1, PPARGC1A, FUOM,
SORD, A0A8I3PZE8, PMM1, ADPGK, MAN2C1, PFKP, A0A8I3N5H2, CRY1, FPGT, G6PC2, FBN3, GOT1, LOC100688969, PGAM1, G6PC3, G6PD, PGK1, PC, PGAM2, LRP5, CRTC2
